Organism: Mus musculus
Source: Alliance of Genome Resources disease annotations
Evidence codes: IEA electronic annotation; TAS traceable author statement

Associated genes (3):
- Cdan1 (codanin 1): implicated via orthology, IEA based on CDAN1 (Hsa)
- Diaph3 (diaphanous related formin 3): implicated, TAS (Diaph3<tm1.1Pji>) PMID:26471482
- Man2a1 (mannosidase 2, alpha 1): implicated, TAS (Man2a1<tm1Jxm>) PMID:9230311

Further genes annotated to more specific terms (7):
Cdin1, Kif23, Klf1, Lpin2, Racgap1, Sec23a, Sec23b

Disease: congenital dyserythropoietic anemia
A congenital hemolytic anemia characterized by ineffective erythropoiesis, and resulting from a decrease in the number of red blood cells (RBCs) in the body and a less than normal quantity of hemoglobin in the blood.
Identifier: DOID:1338
Synonyms: Congenital Dyserythropoietic Anemias; congenital dyshaematopoietic anaemia
Parent terms: is a congenital hemolytic anemia
Child terms with annotated genes: congenital dyserythropoietic anemia type IIIb (1); congenital dyserythropoietic anemia type IVb (1); Majeed syndrome (1); congenital dyserythropoietic anemia type I (2); congenital dyserythropoietic anemia type IIIa (1); congenital dyserythropoietic anemia type IVa (1); congenital dyserythropoietic anemia type II (2)
